# abnormal neuron morphology

Organism: Mus musculus (genes given as human orthologs)
Source: Harmonizome dataset MPO Gene-Phenotype Associations
Set type: phenotype
Association: gene-phenotype associations from phenotyping studies of knockout mice
Measurement: association by various assays depending on phenotype

A structural anomaly of a neuron. (Human Phenotype Ontology, HP_0012757)

Genes (1054):
UNC13B, COL4A1, GRIA1, COQ9, LMX1B, HEXA, NEIL3, ITGB8, MYO3A, SLC6A15, CLIP3, SLC6A5, AIPL1, NR2E3, LMX1A, TNIK, OPHN1, TLR4, NKX2-2, ADAM22, ERCC8, CRX, INPP4A, SLC6A6, ATP8B1,
CHRNA9, RERE, RER1, GJA10, CLDN14, SSTR2, MFSD8, CCR10, GNPAT, APP, BRAF, PHYH, DISP1, POLB, GLDN, NRP2, CAMK4, ADGRG6, L1CAM, CHD7, FGD4, ETV4, NGFR, PPARGC1A, SEMA4C,
USH1C, LRP5, ENAH, KIF14, VEGFB, HELT, FKBP8, ELOVL4, ADCYAP1, ID4, SLC4A3, PROKR2, CHN1, LPAR5, SNCA, CRTAC1, SHANK1, GPR37, REST, POU4F3, ARHGEF15, KIF5A, NRTN, SLC12A2, HSPA5,
DPYSL5, GRID2, ARFGEF2, COLQ, HTT, ARHGEF9, SPRY2, UBE4B, PEX11B, GFI1, AGA, FOXO6, KIT, GBX2, GAN, NMNAT2, EIF2B5, GFRA2, NKX2-8, PTK7, SEZ6, SLC6A4, BACE1, SYNJ2, VANGL1,
GRIN3A, ACTL6B, RORA, SLC5A7, GDI1, ELAVL4, ATP13A2, SLC17A6, CP, OTC, SLC12A6, USH2A, GAP43, PCMT1, CNGB1, CHRNA4, GARS1, SYN3, GAS1, GJC2, GDF15, FGF22, CNTN2, NAGLU, SSTR1,
IDUA, EDARADD, SHC1, KLF7, DLL1, KCNQ4, SEMA3A, CDK5, FERD3L, MYH10, NPAS4, LRRK2, SYNE4, DBX1, SDHD, CCDC88A, CDKN1B, HOXB1, LMNA, NFE2L2, CNTN1, PTPRQ, CD86, NTRK3, AGTPBP1,
NRN1, CBLN1, RP1L1, RD3, TUBB3, PRPH2, PCLO, FASLG, ANK1, GM2A, TOP2B, PMP22, TLX2, MYO15A, OLIG3, TENM3, PINK1, PITX2, TGFB2, NTF4, CLCN6, CCND2, MAP1B, MAP3K12, HMBS,
PTBP2, SMN1, MAGI2, NF2, CLIC5, CLDN9, EPHA8, SPTAN1, EPHB3, ERC2, POMGNT1, MAN2C1, MKLN1, EIF4H, ARPC3, CRYBB2, TLX3, SMARCA1, CFH, PSAP, GJB6, UCHL1, AR, PEX2, KLK6,
PLXNA2, OTX2, SLC26A5, ATP8A2, NEU1, EPHB2, KIF2A, ATF5, NDE1, ALS2, TOR1A, PRSS12, STON2, TDO2, CALCB, NDEL1, GPHN, JAG2, ESPN, MBD4, ADAMTS4, SUMF1, RDH12, KL, AGRN,
SLC9A1, GNG2, LGALS1, MCPH1, EFNB1, SLC30A3, RBL1, PFN2, USP14, NCOA1, HEYL, HLX, RPGRIP1, TULP1, TRIM32, PTPN13, EPS8, PTCH1, SOD1, CYP11A1, COL13A1, EPB41L3, ROBO2, PDE6G, PITPNA,
CTSD, CXCR4, GALC, BBS2, CPEB4, NDP, MBD1, PLXNA3, GLRB, ISL2, MNX1, KAT6B, STUB1, SERPINF1, PAX2, CHRNA1, EBF3, FEZF2, SYDE1, RPS6KA5, GNB3, SLC1A1, SIL1, NRP1, SEMA3F,
FGFR1, NEUROD1, PRKN, MAPK8IP2, PLA2G6, MSX1, GNAT2, POU4F2, BSN, PEX13, FFAR3, SPTBN4, DMRTA2, ZBTB18, ALG10, ATCAY, FRZB, MAPT, AARS1, HES5, ARSG, NFKB1, DPYSL4, SMO, ROBO3,
SIX1, ATG5, FEV, DSCAM, GPR37L1, NCKIPSD, SLC12A7, ATP7A, SEC24B, SEMA7A, PCDH15, AIFM1, NR2E1, CD47, EFNA3, LLGL1, PROX1, SEMA5B, GABRG2, SLC1A2, USH1G, SHANK2, RAPSN, MAPK8IP3, SORT1,
BBS12, FZD4, RLBP1, ABCB1, JAM3, MITF, CNTF, EHMT1, PPT1, GCM1, EPS8L2, GABRA1, ADGRV1, E2F1, LGI4, NHLH2, FUZ, NDUFS4, UNC5C, C1QA, CADPS2, CYFIP2, STX1A, ZIC2, FGFR3,
OAT, DCX, CHRNG, GPM6A, CHP1, CLRN1, PDZD7, DAGLA, UBB, SUN1, TANC1, ANK2, BCAR3, CSF1, NR4A3, KIF1A, ETV1, RHO, ZNF423, SLC4A7, ZNF24, CHGB, PRPH, MYCBP2, DRD2,
ABL1, SPR, NOS1, VAMP7, VIM, TPP1, DPYSL2, ATF2, WASF1, GUCY2D, EPM2A, GBX1, ACTG1, H2BC11, IDS, CAV1, PANX1, EGLN3, PTPRA, SOD2, KCND2, MYO5A, IREB2, CDKN2D, GLRA1,
SLC1A3, FUS, ROM1, MBP, LMTK1, GRK1, HDAC2, MPZ, EGR3, TYROBP, SFRP2, CTSF, KCNMA1, GABRB3, LOC102723475, TRAK1, RPGR, NGEF, DTNA, MT-ND6, GNB1, DAB1, MAOA, POMK, DUSP1,
GCM2, HR, CAMK1G, GPR143, HOXB13, NPHP4, MMP24, TENM2, ABCA2, CPAP, UNC5D, SEMA6A, PTF1A, CST3, RFX4, PDE6C, RP1, EPHB1, HOXC10, INTU, MEGF11, ESR2, NXNL1, TRPC3, PPP1R9B,
TPH2, AHI1, NDN, OPN1SW, LOXHD1, LHFPL5, POU1F1, NTRK1, C1QTNF5, VAX2, RUNX3, DVL3, EFNA5, ZDHHC17, MAN2B1, LTN1, RORB, PROM1, MAG, PLP1, CLN3, ARHGEF6, ARL3, CDKN2A, NPR2,
TRIB2, TSHR, CFL1, NR1D1, KIF1B, HAPLN2, NPY1R, ZIC5, PSEN1, LRAT, PITX3, GABBR1, TLR2, SRRM4, SLC23A2, CCR2, FEZF1, MAP6, LGR4, ABI2, CHN2, EPG5, HPCA, VAMP2, GRXCR1,
GPSM2, ERBIN, CLN5, CNTN6, SPP1, CASP3, EBF2, CLDN11, LRTOMT, CHRNE, ATOH7, ECEL1, TLR3, EEF1A2, MARCKS, LAMA2, PRSS56, PEX1, HPRT1, MERTK, MKS1, RS1, FGFR2, EFNB2, DGKB,
LHX6, KIF5C, UCHL3, BMPR1B, ACAN, TTL, PDE6A, RDX, MFRP, LDLR, ADGRG1, IFT122, FOXG1, APAF1, REEP1, CYS1, LAMB2, MESP2, CDKN2C, CACNA1F, BHLHE22, NRG1, RND3, PIKFYVE, COMMD3-BMI1,
UNC5A, CPT1C, DLG4, SH3TC2, LAMC1, GRID1, VEGFA, NAPA, KLC1, VANGL2, ASIC3, KIF7, CAMK2A, NR4A2, MYO6, GAL, GUCA1A, SKOR2, BMP4, CNTNAP1, SIRT1, CUX2, ATP7B, JAG1, GSX2,
CABP4, CC2D1A, BBS1, NR5A1, TUB, SLC18A3, EDN3, ERBB2, LMNB1, SPAST, ERBB4, IRX5, DYRK1A, UCN, ABCA4, VCP, EPHA5, ATRN, ASTN1, APOE, PLAUR, VAX1, THRA, NR2F1, HEXB,
DRD1, SHANK3, NRXN3, MANBA, CTF1, TP73, IRX6, IGF1, LEPR, ARTN, IHH, DST, CACNG8, PLEC, CLCF1, BHLHE23, STRC, SAG, NCAM1, CPEB3, FOXP2, RET, CHRNB1, PTPRS, FBXO45,
ISL1, LHX5, MYO7A, GABRA5, NOS3, MADD, P2RY2, RDH13, NRCAM, SHH, FOS, CNTNAP4, UCHL5, ABCD2, RTN4R, TERT, RPL27A, RPE65, CDKN1A, FGF17, HSPD1, RBP3, SNCG, ROBO1, FSCN2,
OR10A2, OR8A1, CDK5R1, PRKAB1, UTRN, EYA1, NPC2, ZDHHC13, KCNJ10, PI4K2A, STAM, VCAN, DYNC1LI1, GNAT1, CACNA1D, KALRN, SHC2, PLXNC1, TGFB3, PAX8, CEND1, NEFH, ARHGAP32, PVALB, CAPRIN1,
PRDM8, PTPN6, NFIA, TULP3, PCDH17, GRN, SCN8A, STRA6, HTRA2, SIM1, GABBR2, PRKCQ, QKI, MPP4, HSPG2, TMC1, GIGYF2, ISLR2, SLITRK5, HOXB2, CDH23, NEFM, ATP2B2, CACNA1A, CROCC,
FGF10, DCLK1, TMIE, CRLF1, PFDN5, OPN4, DMD, MCF2, RELN, CNR1, NPC1, FIG4, MEGF10, NGF, MPV17, UGT8, TRIOBP, FGF7, TAMALIN, LIFR, NRL, DAB2IP, CRB1, CTNNA2, FSHR,
CLP1, HMX3, HES1, ARF4, GATA3, SH2D3C, LAMA4, SCYL1, SBF2, ATP1A3, CRH, NKX6-1, EFNA2, IGHMBP2, GABRB2, ELMOD1, TP53, ARSA, KCNQ1, MECP2, WHRN, SPTBN2, SOX11, SLC18A2, STAMBP,
FKRP, GPX1, BCL2, CHRNA7, CHM, APC2, MAVS, NRDC, SYN2, GUCY1A1, AFG3L2, CCL13, BARHL1, OR10A4, CACNA2D2, TBX1, IGF2BP1, HHAT, ERBB3, CNGA2, AFF1, POU3F2, DSCAML1, CERS1, GFRA3,
IGF1R, PTEN, MRGPRD, FRMPD4, GDF11, CCKAR, DLX5, LHX8, FMR1, SRGAP3, SEMA4A, CCDC66, CHRNA10, LRP6, ZEB1, EPHA4, GAL3ST1, CLCN3, AP4B1, GDPD5, CRPPA, SCRIB, TRIM2, INSM1, IL6,
RPS6KA3, VSX1, CASP2, RPL24, PLCB1, RBL2, SQSTM1, GJB1, EPHA7, SAXO6, NBEA, DLG5, LRRTM1, UTP14C, ATOH1, EDNRB, COL11A1, CRMP1, SYN1, PXDN, DCC, PLXNB2, BBS4, SPG7, ARL6,
HS2ST1, EFNB3, LRSAM1, NXNL2, NPPC, PDE6B, EMX2, S1PR2, KCNJ6, SRGAP2, PHGDH, BARHL2, CADPS, SLC17A8, NPY2R, CACNG2, NOTCH1, TUBA1A, SYNE1, NTF3, TBR1, NFASC, DGCR8, VPS54, UBE3A,
PLXNA4, MEGF8, FBN1, LIF, PAFAH1B1, CNTFR, CHAT, LAMC3, ABL2, MMP3, SPARCL1, HERC1, MAGOH, WDPCP, ECE1, EGFLAM, ANK3, ADCY3, RB1, NEUROG2, ALCAM, KIDINS220, NES, SLC19A2, NR3C1,
PTPRF, SMOC1, CLCN7, PHOX2B, KIRREL3, SLC6A3, PRX, FOXN4, THRB, EGFR, SLC17A7, SLC26A4, MIR96, RBP1, ENPP2, NOS2, LYST, SOX2, MAP2, UNC13A, GRIA2, CTNNB1, SOX10, ATP1B2, SEPTIN7,
DAG1, VLDLR, STXBP1, DACT1, HIPK2, SCARB2, TNR, LRP4, ADRB2, LYNX1, STAU1, SORL1, PDCD1, GLI3, SPART, TMPRSS3, CACNB3, MSRB3, ID2, HOMER1, FST, ATXN7, FGF2, FGF20, MIB1,
TRPC2, ROR2, LBX1, CHL1, FAT4, SLITRK6, ATXN2, DNM1, ITGA8, NUMB, CD81, GFRA1, OTP, HOXA2, TP53BP2, EGR2, DCTN1, MCOLN3, LPCAT1, CELSR3, FYN, MUSK, DNAJC5, LCA5, DOK7,
ARHGAP33, SNPH, KISS1R, PANK2, CNGB3, PAX6, XK, ARCN1, SALL4, BCL2L11, BASP1, ASCL1, RTN4, ATXN1, NENF, GLI2, CELSR1, MET, PAK4, STX1B, GNPTAB, TYR, EIF4EBP2, GDNF, CANX,
FBXO2, BDNF, PURA, MYD88, SCN1B, TECTA, PRNP, MARVELD2, AKT3, DCHS1, CNGA3, TBCE, LRP8, FAT3, ARX, LPIN1, HSD17B4, FA2H, CERS2, SNTA1, ATM, MBOAT7, STK38L, NEFL, LMO7,
DNAJC6, CACNB4, SGCE, TTC8, GNGT1, HMX2, BCL2L2, GSDME, POLG, CLOCK, NEDD4, EN1, GLB1, AADAT, KIF20B, KIF26A, GPM6B, MID1, HOXD1, CLCN2, PREX2, FOXA2, CEP290, ASAH1, B3GNT2,
KLK8, SEMA3E, ACP2, PARP10, AP3M2, NOG, NTRK2, OLIG2, PHOX2A, BAX, OR10A5, SYNGAP1, MKKS, OPA3, FLT1, OTOF, CLN8, SMPD1, DYNC1H1, KY, B4GALT2, KEL, OPA1, SLC17A5, FOXC1,
GIT1, CHST14, CTNND1, NCOA6

Link: http://www.informatics.jax.org/searches/Phat.cgi?id=MP:0002882
